Organism: Mus musculus
Source: MSigDB 2026.2.Mm, GO biological process

Members (28):
Ddx4, Dnmt3a, Dnmt3b, Dnmt3l, Fkbp6, Gm52993, Mael, Morc1, Morc2a, Morc2b, Mov10l1, Mphosph8, Piwil1, Piwil2, Piwil4, Pphln1, Resf1, Setdb1, Smyd5, Spin1, Spocd1, Tasor, Tdrd1, Tdrd12, Tdrd5,
Tdrd9, Tex15, Tnrc18

Gene list: GOBP_TRANSPOSABLE_ELEMENT_SILENCING_BY_HETEROCHROMATIN_FORMATION
transposable element silencing by heterochromatin formation
Exact source: GO:0141005
